# PHC2

Organism: Homo sapiens
Source: miEAA, NPInter mature

microRNAs (73):
hsa-miR-1202 hsa-miR-1206 hsa-miR-1227-3p hsa-miR-1237-3p hsa-miR-1249-3p hsa-miR-125b-2-3p hsa-miR-1275 hsa-miR-1285-3p hsa-miR-129-1-3p hsa-miR-129-2-3p hsa-miR-1302 hsa-miR-150-3p hsa-miR-155-3p hsa-miR-15a-3p hsa-miR-15b-3p hsa-miR-16-1-3p hsa-miR-16-2-3p hsa-miR-17-3p hsa-miR-1825 hsa-miR-188-3p hsa-miR-18a-3p hsa-miR-18b-3p hsa-miR-195-3p hsa-miR-205-5p hsa-miR-20b-3p
hsa-miR-214-3p hsa-miR-28-3p hsa-miR-296-3p hsa-miR-302f hsa-miR-30b-3p hsa-miR-3122 hsa-miR-3127-5p hsa-miR-3139 hsa-miR-3141 hsa-miR-3155a hsa-miR-3157-5p hsa-miR-3158-3p hsa-miR-3182 hsa-miR-3186-3p hsa-miR-323a-3p hsa-miR-335-3p hsa-miR-365a-3p hsa-miR-377-3p hsa-miR-421 hsa-miR-424-3p hsa-miR-4259 hsa-miR-4271 hsa-miR-4298 hsa-miR-4323 hsa-miR-455-3p
hsa-miR-484 hsa-miR-485-3p hsa-miR-496 hsa-miR-497-3p hsa-miR-518a-3p hsa-miR-527 hsa-miR-532-3p hsa-miR-558 hsa-miR-564 hsa-miR-575 hsa-miR-583 hsa-miR-585-3p hsa-miR-590-3p hsa-miR-595 hsa-miR-612 hsa-miR-625-3p hsa-miR-652-3p hsa-miR-671-3p hsa-miR-708-3p hsa-miR-744-3p hsa-miR-760 hsa-miR-761 hsa-miR-764
